NVT complex
Candida parapsilosis CDC317, Gene Ontology annotations

A protein complex that is capable of contributing to protein localization by the NVT pathway. In fission yeast, the Nvt complex consists of Ape2, Lap2 and Nbr1.

Identifier: GO:0061957
Parent terms: is a protein-containing complex
Aspect: cellular component
Evidence codes: IEA electronic annotation

Genes annotated directly (2):
- LKH1 (bifunctional aminopeptidase/epoxide hydrolase): part of, IEA
- APE2 (metallo-aminopeptidase): part of, IEA
